Spleen-type I Nk T Cell
Homo sapiens, Enrichr library Tabula Sapiens

Set type: marker genes of a cell type
Resource: https://tabula-sapiens-portal.ds.czbiohub.org/

Genes (100):
RPL18, RPS15, RPL11, MT-ND2, DDX5, RPL36, RPS2, RPS29, RPL5, MT-ND4, RPL26, FTH1, RPS7, RPL41, SRGN, RPLP1, RPL37, RPS3, RPS13, RPL10A, FTL, H3-3B, RPL37A, RPS6, RPL34,
RPL13A, MT-CO2, HLA-B, RPS3A, RPL23A, RPS11, BTG1, PIK3R1, MT-CO3, RPS4X, RPL8, RPL35, RPS27, RPS25, UBA52, JUND, RPS15A, RPL28, RPL27A, MT-ATP6, RPL29, HLA-A, RPL35A, PTPRC, RPS18,
RPS14, RPS20, RPL6, RPS23, RPL3, RPL21, RPL12, RPS9, RPL32, EEF1A1, RPL15, CALM1, RPL19, RPS5, MT-CO1, B2M, CXCR4, RPS21, RPS27A, RPL14, FAU, AREG, RPLP2, RPL7A, RPL9,
MT-ND1, EIF1, RPS28, RPL38, TMSB4X, TMSB10, CCL4, PTMA, RPSA, MT-CYB, RPL18A, MT-ND3, FOS, DUSP2, RPL39, RPS8, MT-ND5, RPS24, ZFP36L2, RPS16, CCL5, RPS19, ZFP36, RPL30, TPT1
